Transcription factor: TRIB3 (tribbles pseudokinase 3)
Species: Homo sapiens
Database: TFLink, small-scale evidence

Targets (2):
- ATF4 (activating transcription factor 4): inferred by curator [TRRUST]; PMID 17707795, 15781252, 29087512
- SMAD3 (SMAD family member 3): inferred by curator [TRRUST]; PMID 29087512, 21896644
